Organism: Mus musculus
Source: miEAA, GO Annotations indirect mature

microRNAs (27):
- mmu-miR-126a-5p
- mmu-miR-133a-3p
- mmu-miR-15a-5p
- mmu-miR-16-5p
- mmu-miR-17-5p
- mmu-miR-18a-5p
- mmu-miR-1912-3p
- mmu-miR-1a-3p
- mmu-miR-210-3p
- mmu-miR-24-3p
- mmu-miR-29a-3p
- mmu-miR-29b-3p
- mmu-miR-3065-5p
- mmu-miR-3090-5p
- mmu-miR-329-3p
- mmu-miR-344d-3p
- mmu-miR-344e-3p
- mmu-miR-346-3p
- mmu-miR-362-3p
- mmu-miR-362-5p
- mmu-miR-410-3p
- mmu-miR-425-5p
- mmu-miR-466i-3p
- mmu-miR-494-3p
- mmu-miR-669a-3-3p
- mmu-miR-669a-3p
- mmu-miR-669o-3p

microRNA set: positive regulation of cerebellar granule cell precursor proliferation (GO:0021940)
